Gene list: Anonychia congenita
Species: Homo sapiens
Database: Enrichr library Rare Diseases AutoRIF ARCHS4 Predictions
Set type: genes associated with a disease
Resource: https://amp.pharm.mssm.edu/geneshot/

Genes (200):
ABCE1 ABHD12B AC069368.3 ACTC1 ACTN1 ADCY10 ADRM1 AGO4 AHCY AJUBA ALDOC ANXA8 ANXA8L1 ARHGEF16 ATL2 BAG4 BCAR1 BCAR3 BMX BNIP3P17 BOK BPGM BTBD16 C11orf42 C13orf42
CA8 CALB1 CARD10 CBLC CCT6A CDC123 CDC20 CDC42EP1 CDH3 CH507-42P11.2 CHEK1 COLGALT1 COMMD10 CORO1C CRIPTO CRIPTO3 CRYBG2 CTD-2060C23.1 CTD-2311M21.2 CTSV CYP2S1 DCAF13 DCUN1D5 DDI2 DDX20
DHX33 DHX8 DIAPH3 DNAJB11 DUSP14 E2F4 EIF2AK4 EIF2S3 EIF6 ENPP7P1 EPHA2 F11R FARP1 FBLIM1 FER1L4 FERMT1 FRAS1 FXYD4 FZD7 G3BP1 GH1 GJB3 GJB4 GJB5 GNG13
GOLGA8UP GPRC5A GRID2 HHLA1 HLA-DPB2 HSPE1P11 IDH1 ISG20L2 ITGA3 ITGB4 JUP KCMF1 KIF23 KLK5 KRT18P63 KRT7 KRTCAP3 L1TD1 L34079.2 LAD1 LCN12 LIMA1 LRRC8A LSR LTBP3
LTBR LUZP1 LY6D LYPLA1 MELK MICALL1 MIS18A MRPL3 MST1R MYL12B MYL12BP2 NAIF1 NANOG NBPF17P NDC1 NF2 NPM1 NUDT15 NXN OSTC P3H2 PAFAH1B2 PCDH1 PCP2 PCP4
PDIA6 PELP1 PHACTR2 PLA2G2F PPIL1 PPP1R13L PRDX1 PROM2 PRRG1 PSMA2 PSMA3 PSMD2 PTK7 PTPN14 PVALB PVR RAB34 RAD51L3-RFFL RANGAP1 RBM4B REXO2 RHOBTB3 RP11-139K1.2 RP11-198M15.1 RP11-227D13.2
RP11-302B13.5 RP11-500M8.6 RP11-613M10.9 RP11-667F9.1 RP11-713C19.2 RP11-766H1.1 RP13-726E6.2 S100A16 SACK1G SCNN1A SDC1 SENP3-EIF4A1 SERINC2 SFN SGO2 SHC1 SHCBP1 SHPK SLC16A1 SLC20A1 SNCG SNX5 SOX15 STIL STK26
SYNJ2 SYNPO2 SYT8 TACSTD2 TEAD3 TEAD4 TGIF1 TINAGL1 TJP2 TNFRSF12A TNFRSF21 TRAK2 TRIM55 TRPM5 UBE2Q2P1 UNC93B6 UPK1A UPK2 VEZF1P1 VPS26BP1 VRTN WWC2 XRN2 YES1 ZFP42
